Organism: Escherichia coli K-12
Source: Gene Ontology annotations
Aspect: molecular function
Evidence codes: IDA direct assay; IEA electronic annotation

Genes annotated directly (2):
- ltaE: enables, IEA
- tdcB: enables, IDA PMID:3540965

Further genes annotated to more specific terms (1):
- glyA (serine hydroxymethyltransferase)

GO term: threonine aldolase activity
Catalysis of the reaction: L-threonine = glycine + acetaldehyde.
Identifier: GO:0004793
Synonyms: L-threonine aldolase activity
Parent terms: is a aldehyde-lyase activity
Child terms with annotated genes: L-allo-threonine aldolase activity (2)
